Organism: Rattus norvegicus
Source: Rat Genome Database disease ontology annotations
Evidence codes: ISO sequence orthology

Genes annotated directly (1):
- Ctc1 (CST telomere replication complex component 1): ISO from CTD PMID:22267198

Disease: gastric antral vascular ectasia
A distinct vascular lesion in the PYLORIC ANTRUM that is characterized by tortuous dilated blood vessels (ectasia) radiating outward from the PYLORUS. The vessel pattern resembles the stripes on the surface of a watermelon. This lesion causes both acute and chronic GASTROINTESTINAL HEMORRHAGE.
Identifier: DOID:2493
Synonyms: Antral Vascular Ectasia; Antral Vascular Ectasias; Watermelon Stomach; Watermelon Stomach Disease
Parent terms: is a capillary disease; is a angiodysplasia; is a stomach disease
